# copper ion transport

Organism: Homo sapiens
Source: Harmonizome dataset GO Biological Process Annotations 2015
Set type: biological process

The directed movement of copper (Cu) ions into, out of or within a cell, or between cells, by means of some agent such as a transporter or pore. (Gene Ontology, GO_0006825)

Genes (20):
CUTC SLC31A2 ATP7B STEAP1 SLC11A2 ATOX1 CP SCO1 STEAP1B COX17 STEAP2 ATP7A STEAP4 STEAP3 CCS SCO2 SLC31A1 HEPH FKBP4 HEPHL1

Link: http://amigo.geneontology.org/amigo/term/GO:0006825
